Organism: Xenopus laevis
Source: Alliance of Genome Resources disease annotations
Evidence codes: IEA electronic annotation

Associated genes (2):
- rp1l1.L: implicated via orthology, IEA based on RP1L1 (Hsa)
- rp1l1.S: implicated via orthology, IEA based on RP1L1 (Hsa)

Disease: retinitis pigmentosa 88
A retinitis pigmentosa characterized by night blindness and constriction of peripheral visual fields, with mildly reduced visual acuity that has material basis in homozygous or compound heterozygous mutation in the RP1L1 gene on chromosome 8p23.1.
Identifier: DOID:0112145
Synonyms: RP88
Parent terms: is a autosomal recessive disease; is a retinitis pigmentosa
